Organism: Drosophila melanogaster
Source: Alliance of Genome Resources disease annotations
Evidence codes: IEA electronic annotation

Associated genes (3):
- Hex-A (Hexokinase A): implicated via orthology, IEA based on HK1 (Hsa)
- Hex-C (Hexokinase C): implicated via orthology, IEA based on HK1 (Hsa)
- Hex-t2 (Hexokinase testis 2): implicated via orthology, IEA based on HK1 (Hsa)

Disease: Charcot-Marie-Tooth disease type 4G
A Charcot-Marie-Tooth disease type 4 that has material basis in homozygous mutation in the HK1 gene on chromosome 10q22.
Identifier: DOID:0110196
Synonyms: Charcot-Marie-Tooth disease, autosomal recessive, type 4G; Charcot-Marie-Tooth disease, demyelinating, type 4G; Charcot-Marie-Tooth neuropathy type 4G; CMT4G; hereditary motor and sensory neuropathy Russe type; HMSNR
Parent terms: is a Charcot-Marie-Tooth disease type 4; is a autosomal recessive disease
